Signature: Lymphoma_Martinez03_23genes
Species: Homo sapiens
Database: GeneSigDB
Description: Table 2 Apoptosis-related genes deregulated in MCL
Tissue: Lymphoma
Study organism: Human
Platform: Custom cDNA Array
Source paper: PMID 14678979, Table21

Genes (18):
BCL2 BIRC2 BIRC5 CASP1 CASP7 CFLAR CSE1L IKBKB LTB PIK3CD STK17A STK17B TANK TNFAIP3 TNFSF13 TNFSF4 TRAF5 TRAF6
